GO term: oxaloacetate transport
Species: Aspergillus nidulans FGSC A4
Database: Gene Ontology annotations
Description: The directed movement of oxaloacetate, the anion of oxobutanedioic acid, into, out of or within a cell, or between cells, by means of some agent such as a transporter or pore.
Identifier: GO:0015729
Parent terms: is a C4-dicarboxylate transport
Child terms with annotated genes: oxaloacetate(2-) transmembrane transport (1)
Aspect: biological process
Evidence codes: IBA biological aspect of ancestor; IEA electronic annotation

Genes annotated directly (2):
- ANIA_00066 (putative mitochondrial oxaloacetate transporter (Oac)): involved in, IEA
- ANIA_06254 (protein dicA): involved in, IBA
